GO0060047 heart contraction
Homo sapiens, miEAA, miRWalk GO mature

microRNAs (20):
hsa-miR-185-5p, hsa-miR-195-5p, hsa-miR-375-3p, hsa-miR-378a-3p, hsa-miR-137-3p, hsa-miR-224-5p, hsa-miR-93-3p, hsa-miR-377-3p, hsa-miR-484, hsa-miR-29a-3p, hsa-miR-197-3p, hsa-miR-216a-5p, hsa-miR-106b-5p, hsa-miR-1-3p, hsa-miR-608, hsa-miR-99a-5p, hsa-miR-29b-3p, hsa-miR-29c-3p, hsa-miR-330-3p, hsa-miR-92b-3p
